# HOXA3 (homeobox A3)

Organism: Homo sapiens
Source: ChEA3 tissue library, adipose
Content: genes co-expressed with the factor in samples of this tissue

Co-expressed genes (300):
SUPT16HP1, RP11-212P7.1, NBPF12, SPDYE6, DNAJB5P1, CRTC3, RALGPS1, FZD3, PM20D2, CHD7, CLK3, RP11-411B6.6, AC004980.7, UBE2Q2P16, FAM86B3P, RP11-490H24.5, RBBP4P1, TMC2, RP11-69H7.2, NXF3, KRT8P15, TCAP, C2orf68, RP11-608O8.2, CTC-329H14.1,
TMC1, RP5-837J1.1, GLRX3P2, RP11-226E21.4, AC012512.1, ENPP7P9, SHLD2P2, RP11-288G3.3, TOX4P1, LAT, ABHD17AP4, NEDD4L, CALM2P2, WFDC11, GCNT2, GUSBP1, DGCR5, UBE2HP1, CTSV, RP11-134E15.2, RAG1, RSU1P1, RP11-889L3.1, UNK, MRPS31P5,
MOV10L1, SP6, OTOGL, CATSPERH, DUSP28, NR3C2, HEMGN, TSSK6, ARHGAP11B, ZNF432, CNDP1, CSPG4P12, SPATA31C1, EPHA1, MITD1, CST7, MANSC1, BSN, SANBR, DISC1, RP11-468E2.2, CCDC146, ESYT3, KCTD6, HES4,
FKBP9P1, RAC1P2, MROH8, ZNF391, PDZK1IP1, ZNF14, SLCO3A1, ZNF438, ZXDC, GATA2, ZNF234, TTC13, BCS1L, TTBK2, ZNF813, DUSP7, NLRP12, MUTYH, USHBP1, ZNF845, ZNF585A, ZNF653, SLC35D4, SIRPB2, TMEM216,
RPS6KA6, HSD3BP5, SNHG33, UIMC1, SOS2, GALNT11, DNAJB12, ZNF28, ANKRD42, RWDD2A, DAAM1, NPIPA7, RRN3P3, PCDH19, STARD5, PAQR5, RAD51D, ACTR5, ZNF202, AMIGO1, PALM2AKAP2, LIMD1, AC002429.5, SYT2, CGAS,
MED23, ZNF551, HOXA4, TLR4, ZNF721, LINC00431, CTD-3092A11.1, SPAG17, ZNF788P, DNAAF10, FAM229B, PARP11, CD38, RSKR, RPL32P3, ZNF324, ZBTB25, CDIN1, BLOC1S5, EMC3-AS1, L3MBTL3, SEMA6A, STXBP3, LSM5, DNAJB6,
MICAL3, FTH1P2, RBMS2, OR7E126P, PLA2G4E, ZNF689, KLLN, GPALPP1, EIF4ENIF1, GRK4, CYP2G1P, RFLNB, PHAF1, ZNF248, TMEM273, BCORP1, MYO3B, HOXB4, RP11-111M22.2, ATP2C2, IP6K1, CTD-2521M24.13, LRIG2, REXO1, SNRK,
ABHD11, ZNF77, ANKRD20A3P, SLITRK2, NHSL1, GTF2H5, AOC4P, DNM1P46, RMND5B, COL19A1, PLEKHM1P1, RINT1, LTB4R, KNOP1, TINF2, FBXO24, GANC, MBL1P, ZNF521, IHO1, BRD8, DCHS1, ENO4, R3HCC1L, MCM3AP,
CCN3, PLD5, SUGT1P1, COQ7, ZNF507, NFX1, GLUD2, BP-2189O9.2, RP11-820K3.2, NDC80, L3HYPDH, TTC4, MYH7B, HOXB3, CEP295, KRT18P5, DDI2, NHLRC2, RGS9, PCDH12, GDAP1L1, TAS2R3, PLCL2, TNRC6A, RP11-484L7.1,
HOXA6, SOX13, B3GALT1, SCHIP1, WASH6P, ZNF646, RP11-680E19.1, SUGT1, F11R, BAZ2A, INTS6L, CTNNBIP1, USP20, MAP3K1, NUMA1, CCDC93, TSC22D2, RANBP10, ADNP, SLC7A4, ITPKB, DTX1, KCTD9P1, SNX18P3, ZC3H6,
ARHGEF38, SRRD, BX004987.1, POGZ, GTF2IP13, ABCD4, BOC, TERF1, RP11-147I3.1, OTUD4P1, SENP2, AC005752.10, TRPV1, STAG3L5P, TMEM130, TRIM56, TFAP4, TLE3, DOCK1, RP11-15B24.5, C2orf42, VDAC1P8, GPN2, IRS2, RP11-1023L17.1,
STPG2, FER, TPH1, KCNC4, SMIM18, ICA1L, ITGA2B, RP11-567O18.1, RPS7P1, ADAM20, BRD7P1, AGAP14P, RAPGEF3, NOL4L, SUCLG2P4, AOC1, CLSTN2, GIGYF1, PIAS2, BEAN1, GABRE, MOV10, FTOP1, CRLF3, VPS37C
